GO term: SREBP-SCAP complex
Species: Schizosaccharomyces pombe
Database: Gene Ontology annotations
Description: A protein complex formed by the association of sterol regulatory element binding protein (SREBP) and SREBP-cleavage-activating protein (SCAP) in the ER membrane; in the absence of sterols, the SREBP-SCAP complex is packaged into COPII vesicles and travels to the Golgi apparatus to be processed.
Identifier: GO:0032936
Synonyms: Sre1-Scp1 complex
Parent terms: is a membrane protein complex
Aspect: cellular component
Evidence codes: IBA biological aspect of ancestor; IPI physical interaction

Genes annotated directly (2):
- scp1 (Sre1 cleavage-activating protein Scap Scp1): part of, IPI with sre1 PMID:15797383; IPI PMID:27811944; IBA
- sre1 (transcription factor Sre1): part of, IPI with scp1 PMID:15797383; IPI PMID:27811944
